Organism: Canis lupus familiaris
Source: Gene Ontology annotations
Aspect: molecular function
Evidence codes: IBA biological aspect of ancestor; IEA electronic annotation

Genes annotated directly (1):
- NOPCHAP1 (NOP protein chaperone 1): enables, IBA; IEA

GO term: box C/D methylation guide snoRNP complex binding
Binding to a box C/D methylation guide snoRNP complex.
Identifier: GO:0062064
Parent terms: is a snoRNP binding
